# antigen processing and presentation of peptide or polysaccharide antigen via MHC class II

Organism: Macaca mulatta
Source: Gene Ontology annotations
Aspect: biological process
Evidence codes: IEA electronic annotation

The process in which an antigen-presenting cell expresses antigen (peptide or polysaccharide) on its cell surface in association with an MHC class II protein complex.

Genes annotated directly (1):
- MAMU-DRA (major histocompatibility complex, class II, DR alpha): involved in, IEA

Further genes annotated to more specific terms (19):
- A0A5F8AH81
- A0A5F8AMA2
- A0A5F8ASX1
- AP3B1 (adaptor related protein complex 3 subunit beta 1)
- ARL8B (ADP ribosylation factor like GTPase 8B)
- B2M (beta-2-microglobulin)
- CTSE (cathepsin E)
- CTSS (cathepsin S)
- F7DKI0
- LGMN (legumain)
- LOC114670534 (immunoglobulin lambda-like polypeptide 1)
- MAMU-DMA (major histocompatibility complex, class II, DM alpha)
- MAMU-DOA (major histocompatibility complex, class II, DO alpha)
- MAMU-DPA (major histocompatibility complex, class II, DP alpha)
- Mamu-DPA1
- MAMU-DRB1 (MHC class II antigen, Mamu-DRB1)
- MARCHF1 (membrane associated ring-CH-type finger 1)
- MARCHF8 (membrane associated ring-CH-type finger 8)
- PIKFYVE (phosphoinositide kinase, FYVE-type zinc finger containing)

Identifier: GO:0002504
Synonyms: peptide or polysaccharide antigen processing and presentation of via MHC class II
Parent terms: is a antigen processing and presentation
Child terms with annotated genes: antigen processing and presentation of peptide antigen via MHC class II (19); antigen processing and presentation of polysaccharide antigen via MHC class II (1)
